Organism: Mus musculus
Source: miEAA, miRWalk GO mature

microRNAs (6):
mmu-miR-9-5p, mmu-miR-19b-3p, mmu-miR-24-3p, mmu-miR-324-3p, mmu-miR-301b-3p, mmu-miR-223-3p

microRNA set: GO0014002 astrocyte development
